Gene set: PMC7553774-elife-61026-data1.xlsx-Down Regulated In senescence-List Of Cellular Senescence Signature Genes Curated From Chatsirisupachai K El Al
Species: Homo sapiens
Database: Enrichr library Rummagene signatures
Study: PMC7553774
Set type: gene sets mined from supplementary tables of open-access papers
Resource: https://rummagene.com/

Labelled down (319):
ACTL6A AEBP1 AMPH ANLN ANP32B ANP32E ASF1B ASNS ASPM ATAD2 AURKA AURKB BANF1 BARD1 BIRC5 BLM BORA BRIP1 BRIX1 BUB1 BUB1B C1QBP CBX3 CBX5 CCDC8
CCNA2 CCNB1 CCNB2 CCNF CDC20 CDC25B CDC25C CDC45 CDC6 CDC7 CDCA2 CDCA3 CDCA5 CDCA7 CDCA8 CDK1 CDK2 CDK4 CDKN2C CDKN3 CDT1 CENPA CENPE CENPF CENPK
CENPM CENPU CENPW CEP55 CHAF1B CKAP2 CKAP2L CKS1B CKS2 CLSPN CMSS1 CTCF CTNNAL1 CXCL12 DCPS DDX18 DDX39A DEK DEPDC1 DEPDC1B DERA DHFR DHFR2 DKC1 DLGAP5
DNMT1 DTL DUT DYNC2I2 E2F8 EBNA1BP2 ECT2 EIF4A3 EIF4EBP1 EMILIN2 ERCC6L ERI1 ESPL1 EXO1 EXOSC8 EXOSC9 EZH2 FAM111A FANCE FANCG FANCI FBL FBXO5 FEN1 FIGNL1
FKBP5 FOXM1 FST FUS G2E3 GINS1 GINS2 GINS3 GMNN GMPS GPSM2 H1-0 H2AZ1 H4C1 H4C11 H4C12 H4C13 H4C14 H4C15 H4C16 H4C2 H4C3 H4C4 H4C5 H4C6
H4C8 H4C9 HAUS8 HELLS HJURP HMGB1 HMGB2 HMGN2 HMMR HNRNPA1 HNRNPA1L2 HNRNPA1L3 HNRNPA2B1 HNRNPA3 HNRNPAB HNRNPD HNRNPR HPRT1 HYLS1 ILF2 ILF3 IMPDH2 KIF11 KIF15 KIF20A
KIF20B KIF23 KIF4A KIF4B KIFC1 KNTC1 KPNA2 LBR LDB2 LMNB1 LMNB2 LSM2 LYAR MAD2L1 MALL MAT2A MCM10 MCM2 MCM3 MCM4 MCM5 MCM6 MCM7 MELK MKI67
MND1 MNS1 MRE11 MRPL1 MRPL3 MSH2 MTHFD2 MYBL2 MZT1 NARS2 NASP NCAPG NCAPG2 NCAPH NDC1 NDC80 NEK2 NOP58 NPM1 NTAQ1 NUDCD1 NUDT21 NUF2 NUP107 NUP205
NUP37 NUP54 NUP85 NUSAP1 ODC1 OLFML3 PAICS PARP1 PBK PCLAF PCNA PCOLCE PFAS PHF19 PIMREG PKMYT1 PLK1 POC1A POLA1 POLD2 POLE2 PPP1CC PRC1 PRIM1 PRIM2
PRMT3 PRPF38A PRPF4 PRPS2 PRR11 PRXL2A PSRC1 PTER PTMA PTTG1 PTTG2 PTTG3P PXMP2 RAD51 RAD51AP1 RANBP1 RBBP7 RBMX RFC3 RFC4 RNASEH2A RPA3 RPL22L1 RRM2 RUMY1
RUMY2 RUMY3 RUMY4 SAAL1 SACK1D SAPCD2 SCARA3 SEH1L SERPINF1 SFPQ SGO2 SHCBP1 SHMT2 SKA1 SKA3 SKP2 SLC5A6 SLFN11 SLFN13 SLIT2 SMC2 SMC3 SMC4 SMCHD1 SNRPA
SNRPD1 SNRPE SNRPF SOCS2 SOX11 SPAG5 SPC25 SRSF3 SRSF7 SSRP1 STMN1 TACC3 TAF5 TCERG1 TCF19 TCF3 TEX30 TFAM TIPIN TK1 TMA16 TMEM119 TMPO TNFRSF19 TOMM40
TOP2A TPRKB TPX2 TRA2B TRIP13 TROAP TSEN15 TTK TYMS UBE2C UBE2T USP1 VRK1 WDR76 ZNF22 ZNF367 ZNF711 ZWILCH ZWINT
